Organism: Homo sapiens
Source: Harmonizome dataset Rummagene Transcription Factor Associations 2026
Set type: transcription factor
Association: gene-transcription factor associations from automated text-mining of biomedical literature
Measurement: association by text-mining

Genes (22):
ANKRD36B, A2ML1, C2orf42, GARIN4, HECW1, KRT10, AKT3, IMPG2, MED22, NEB, LIMD1, CTSG, SPAG7, ATE1, ASB15, NPHP4, NHS, ZNF541, MPZL2, DYNC2H1, RGS5, FBXO43

Gene list: PMC7616986-EMS181817-supplement-Supplemenatry_tables.pdf-213-PRDM10_PRDM10
Study: PMC7616986
